# imaginal tracheal precursor

Organism: Drosophila melanogaster
Source: Alliance of Genome Resources curated wild-type expression

Precursor cell of the adult tracheal system, found in the embryo or larva.

Genes expressed here (4):
- sigmar (salivary glands marred): (embryonic stage 15, RNA in situ); (embryonic stage 14, RNA in situ); 2 more
- Moe (Moesin): (wandering third instar larval stage, in situ reporter) PMID:24408434; (late third instar larval stage, in situ reporter) PMID:24408434; 12 more
- btl (breathless): (prepupal stage P1, in situ reporter) PMID:24408434; (third instar larval stage L2, in situ reporter) PMID:24408434; 12 more
- Muc11A (Mucin 11A): (embryonic stage 15, RNA in situ); (embryonic stage 16, RNA in situ); 2 more

Further genes annotated to more specific terms (3):
- ct (cut)
- heca (headcase)
- Mmp2 (Matrix metalloproteinase 2)

Identifier: FBbt:00005605
Parent terms: is a somatic precursor cell; is a dorsal ectoderm derivative; part of larval tracheal system
Child terms with annotated genes: imaginal tracheoblast (3)
